CITED4
Homo sapiens, Harmonizome dataset Pathway Commons Protein-Protein Interactions

Cbp/p300-interacting transactivator, with Glu/Asp-rich carboxy-terminal domain, 4. The protein encoded by this intronless gene belongs to the CITED family of transcriptional coactivators that bind to several proteins, including CREB-binding protein (CBP) and p300, via a conserved 32 aa C-terminal motif, and regulate gene transcription. This protein also interacts with transcription factor AP2 (TFAP2), and thus may function as a co-activator for TFAP2. Hypermethylation and transcriptional downregulation of this gene has been observed in oligodendroglial tumors with deletions of chromosomal arms 1p and 19q, and associated with longer recurrence-free and overall survival of patients with oligodendroglial tumors. [provided by RefSeq, Aug 2011] (NCBI Entrez Gene Database, 163732)

Link: http://www.ncbi.nlm.nih.gov/gene/163732
Set type: interacting protein
Association: protein-protein associations from low-throughput or high-throughput protein-protein interaction data
Measurement: association by data aggregation

Genes (5):
- CREBBP (CREB binding lysine acetyltransferase)
- EP300 (EP300 lysine acetyltransferase)
- TFAP2B (transcription factor AP-2 beta)
- TFAP2A (transcription factor AP-2 alpha)
- TFAP2C (transcription factor AP-2 gamma)
